Organism: Rattus norvegicus
Source: miRDB v6.0
Method: targets predicted by MirTarget, scored from 50 to 100; a score above 80 is most likely real

Predicted targets, score 80 to 90 (23):
Sema4g, Ctsk, Zfp503, Cdkn2c, Arnt2, Acap3, Hmgcs2, Abi2, Nectin2, Stmn2, Pa2g4, Emp2, Rtkn2, Gpx6, Iqsec2, Slc34a2, Hoxc10, Hoxd10, Zdhhc21, Hic2, Epn2, Anks1b, Lats1

Predicted targets, score 90 to 100 (6):
Abr, Phf8, Prss36, Reep2, Rsph14, Septin5

Transcript models since retired from RefSeq, score 80 or more (1):
- NM_053484

microRNA: rno-miR-363-5p
